Organism: Mus musculus
Source: miEAA, miRWalk GO mature

microRNAs (3):
- mmu-miR-206-3p
- mmu-miR-1a-3p
- mmu-miR-133a-3p

microRNA set: GO0006269 dna replication synthesis of rna primer
